Organism: Homo sapiens
Source: Gene Ontology annotations
Aspect: molecular function
Evidence codes: IEA electronic annotation; TAS traceable author statement

Genes annotated directly (2):
- PCK2: enables, TAS PMID:8645161; IEA
- PCK1: enables, IEA

GO term: phosphoenolpyruvate carboxykinase activity
Catalysis of the reaction: phosphate + oxaloacetate = phosphoenolpyruvate + CO2 + other reaction products.
Identifier: GO:0004611
Parent terms: is a carboxy-lyase activity
Child terms with annotated genes: phosphoenolpyruvate carboxykinase (GTP) activity (2)
